# MP_ABNORMAL_PROFESSIONAL_ANTIGEN_PRESENTING_CELL_PHYSIOLOGY

Organism: Mus musculus
Source: MSigDB 2026.2.Mm, Mammalian Phenotype Ontology

any functional anomaly of a cell capable of processing and presenting lipid and protein antigens to T cells in order to initiate an immune response

Members (988):
Rcc1l Bst1 Il12b Gnptab Ccr6 Ltbr Apobec3 Slamf8 Irf2 Ccrl2 Slc7a11 Clptm1l Dsg3 Tigit Nfatc2 Lep Arih2 Pip4k2c Myo1g Dapp1 Ptpn6 Fli1 Nckap1l Mir27a Zfp574
Cd36 Dusp11 Fcgr2b Il17f Cd22 Setd4 Clec4d Ftx Clec9a Tob2 Rras2 Qprt Psap Pomt1 Cyld Tmem106a Fam72a Ptgdr Angptl2 Peli1 Nedd9 Ccl28 Elf1 Peli3 Nfkbid
Ly6a Ebf1 Cd200 Rock1 Ano5 Ccn3 Prkcd Orai1 Nup98 Rel Arhgef1 Foxo6 Cd209b Acod1 Plcg2 Sbno2 Glt8d2 Rfx5 Gsn Ms4a4a Kprp Slc4a2 Foxn1 Tank Col17a1
Il25 Fes Cr2 Fgfr3 Rorc Spi1 Sertad2 Tmem268 Ndrg2 Scgb1a1 Nlrp1b Fcrlb Ly96 Il17b Prkce Cd93 Adcy9 Stat6 Foxp1 Cd83 Ddx46 Ruvbl2 Gapt Rela Il2rg
Hsp90aa1 Zc3h12c Atp11c Mcam Pou2f2 Nfkbia Flg Ptprc Nfkb2 Mmp9 Pla2g15 Pik3r1 Klra8 Nhej1 Mbl1 Anxa1 Slfn2 Il4 Ctse Il1rl1 Lacc1 Mr1 Vav2 Hells Pfdn1
Snx10 Hspb1 Cd68 Litaf Cacnb4 B3gnt2 Siglecg P2ry6 Matr3 Mapkapk2 Exo1 Ctsk Tmem219 F11r Cd79b Rhbdd3 Marchf1 Tnip1 Smad7 Tnfsf4 Mpz Il2rb Abl1 Pacsin1 Il21
Ms4a1 Thrb Prkdc Birc3 Fcgrt Man2c1 Mir33 C1qtnf6 Trpv2 Ppt1 Rsph9 B3gnt5 Nrp1 Pi4ka Rgs1 Pctp Apba3 Pcare Il15 Rc3h1 C1qtnf3 Ahr Hnrnpd Ifitm1 Stat1
Mdc1 Otud7b Nos3 Rubcn Tgm2 Zdhhc2 Rhog Spic Trip10 Crh Ets1 Il17a Itk Tm4sf19 Gsdmd Sema3a Mgat5b Nfatc1 Tnfrsf11a Rnf128 Hps1 Crlf2 Tnfsf10 Cnpy3 Cacna2d3
Itpkb Hck Prf1 Plcl2 Camk2g Dtx1 Bmi1 Mxd1 Pnp Slc40a1 Bad Mmp14 Clcn2 Polh Acp5 Tnip2 Olah Nfkbiz Il6st Lig4 Il5ra Tdrd3 Tnfrsf1a Msr1 Tnfrsf13c
Prph2 Trp53bp1 Ccr4 Cxcl9 Sarm1 Prcd Ccl2 Faim Yod1 Clic4 Peli2 Mcoln2 Cmah Snx8 N4bp1 Znfx1 Tnfaip8l2 Rbm4 Socs2 Fasl Bag4 Nfe2l2 Sac3d1 Ptgdr2 Gcnt3
Mmp25 Slamf9 Ccl22 Cx3cr1 Pik3cg Tlr6 Arid3a Lta Tmem234 Clec4e Nfkbie Lgmn Hmgxb4 Mir155 Rap1a Pla2g5 Stat3 Cd8b1 Nfkb1 Fcamr Casp3 Plau Gpr132 Traf4 Ccr1
Abcg1 Pigr H2-M3 Nod2 Arhgef2 Pparg Klra17 Cabin1 Sigirr Shld1 B4galt1 AA467197 Sh3bp2 Lrrc8a Ifnb1 Il36g P2rx4 Eif2ak4 Myo9b Zfp36 C3ar1 Gabpb2 Nlrp1a Irf4 Clcn7
St6gal1 Sh2d3c Sdc1 Il1rl2 Npffr2 Anpep P2rx7 Pycard Mir148a Plxna1 Acsl6 Lck Ctsl Plec Xaf1 Cyp19a1 Igha Sirt1 Slpi Son Tent5c Itfg2 Btn2a2 Apol7c Ptger4
Rsad2 Ucp2 Cd86 Hvcn1 Brcc3 Rragc Ighm Dll1 Mtdh Ctss Wdr1 Rgs13 Il5 Icosl Ptger2 Gimap5 Vamp8 Ptgs2 H2-Ab1 Cd84 Tnfrsf21 Vdr Dgkz Arhgef6 Efhd2
Rabgef1 Tlr5 Irak4 Nr4a1 Prkcq Jak3 Pttg1 Ccr10 Il23a Marcksl1 Xpa Mysm1 Tgfb2 Slfn9 Jmjd6 Xbp1 Inca1 Gadd45a Ada Rarres1 Fosl2 Adam17 Bbs4 Enpp3 Bub1b
S100a4 Hgsnat Lpar2 Rigi Map4k3 Dock8 Gpr183 Bbx Dusp22 Cd4 Mir146 Zscan10 Hsd17b14 Aplf Cd19 Sytl1 Irs1 Polq Irf8 Itgam Csf1 Mrc1 Pvr Pik3c2a Spib
Ppia Sphk2 Inpp5d Spp1 Rxra Cd209a Nlrc4 Zap70 Csf1r Mmp7 Usp12 Fgl2 Nos2 Rasgrp3 Cnmd Gpr68 Il4ra Cd69 Mitf Ifngr2 Pms2 Havcr1 Slc29a3 Irf1 Ifngr1
Id3 Map3k14 Jak1 Igll1 Nr1h2 Pstpip2 Ifih1 Rasgrp1 Dock11 Aim2 Lbr Ung Atf3 Ch25h Abhd16a Tnfsf13b Cd209d Gadd45b Tlr2 Clec4n Psmb10 Aqp4 Plat Pla2g4a Zc3h12a
Micu1 Tapbp Cxcl10 Atp7b Cxcr2 Cd200r1 Relb Pglyrp2 Was Parp1 Dck Grn Adgre1 Stk4 Ifi30 Il33 Fam210b Siglece Cav1 Rftn1 Adcyap1 Hrh4 Card11 Pla2g2d Pirb
Il2ra Unc13d Chrnb2 Lax1 Mtss1 Ptpre Sema4b Ash1l H2-DMa Pon2 Niban3 Dsg4 Mavs Cd44 Cd274 Ticam1 Il12rb2 Nlrp6 Ighd Rxfp2 Lair1 Pax5 Capg Msh6 Xrcc6
Itgb3 Cyp7b1 Dusp2 Ccbe1 Cd81 Cd53 Suco Itgad Galc Dock3 Mtmr4 Dock2 Itln1 Mdk Naxd Fcer2a Tlr3 Map3k8 Fcmr Zeb1 Pgam5 Grhl3 Tnfsf15 Gon4l Smc6
Gmfg Zfp760 Rnf8 Susd4 Batf3 Il10ra Blm Tax1bp1 Pten Fam76b Bmal1 Fads2 Il6 Nedd4 Tg Rag1 Bcl2 Smad3 Rab20 Metrnl Cd28 Ube2s Prps2 Adora2b Wipf1
Chrna7 Timd4 Irak2 Plgrkt Fscn1 Fyn Sell Zfyve16 Cuedc2 Ggta1 Cd1d1 Thra Slc2a6 Bcl3 Pla2g10 Il13ra1 Marco Scarf1 Tmem178 Mir150 Muc5b Ptn Csf2 Neil3 Fblim1
Ccl3 Elmo1 Polm Cybb Tradd Lif S1pr3 Tap1 Sesn1 Nod1 Pik3ap1 Flt3 Ltb Irak3 Sftpd Cd163 Slc30a2 Slc48a1 Clcn3 Clec4a2 Siglec1 Unc93b1 Bcl10 Il13ra2 Hexb
Adgrg3 Eif2b5 Grk6 Sash3 Zbtb46 Gpr101 Sirpa Hivep3 Uxs1 C9orf72 Cd59a Clec1a Vipr2 H2-Aa Fcgr3 Cd40 Cd37 Nfil3 Zfp467 Lgals9 Cd302 Ccr2 Prelp Zfp318 Magt1
Ro60 Cry2 Arg1 Fcrla Ptpn22 Il17rb Rag2 Il2 Pik3cd Gja1 Bhlhe40 Sharpin Bach2 Ccnd3 Traf5 Cxcl13 Hcls1 Col1a1 Nlrp3 Chrna4 Fkbp11 Pou2af1 Nbr1 Fcgr1 Mmp12
Sh3pxd2b Il13 Trpm4 Nudcd3 Ss18l1 Fpr2 Ikbkb Rcan1 Ptk2b Cxcr3 Cd80 Mfsd2a Gulp1 Ccr5 Swap70 Clec4f Gpr65 Xcr1 Npy1r Tirap Man2a1 Xrcc5 Hr Spns2 Sucnr1
Tbp Farp2 Tyrobp Pkn1 Prap1 Il1b Tmem79 Trim35 Dcstamp Spta1 Mlkl Tnf Foxp3 Mex3b Nipal3 Traf3ip2 Clec7a Cd40lg Ido1 Kcnk13 Mst1r Cd3e Il1r2 Elf4 Tnfaip3
Igkc Dhrs4 Adrb2 Lrrk1 Traf3 Dbr1 Tia1 Rac2 Crtc1 Il18bp Ptges Atg16l1 Ercc1 Azi2 Mycl Rasa4 Tbk1 Il21r Pitx3 Serpinb9 Flt1 Prkcb Mvk Mag Pawr
Msh2 Nfat5 Rab43 Gimap1 Tlr7 Sting1 Ncf1 Abraxas2 Pdcd1lg2 Gpr31b Egr1 Cd207 Gt(ROSA)26Sor Pdcd1 Tnfrsf13b Hoxc4 Tnfrsf11b S1pr1 Plaur Traf6 Itga4 Wwox Sh2b2 Tbc1d10c Phex
Ifng Mmd Ercc6l2 Siglech Malt1 Btk Plpp6 Aicda Gpnmb Apoe Sectm1a Lcp2 Sh2b3 Rhbdf2 Mfng Tub Sfn Fas Plg Btbd8 Mmp28 Cdh17 Tlr1 Cd6 Bmf
Vsig4 Gpr15lg Akr1a1 Sppl2a Plet1 Parp14 Plekho2 Tlr4 Cd14 1700016L21Rik Batf Cyp4v3 Esr1 Mir511 Ltb4r1 Dkk3 Ppm1d Slc37a2 Lat Mfge8 Tslp Nlrx1 Dbnl Mark2 Ecm1
Lgals3 Ifnar1 Limd1 Bank1 Skap2 Nlrp10 Ms4a7 Cebpb Ip6k2 Atm Cd74 Hpse Ero1a Runx3 Dclre1c Ythdf3 Glb1 Trem2 Hmgn5 Il18 Ikzf1 Mst1 Mlh1 Bcl6 Mtor
Myd88 Il1r1 Cyren Ninj1 Cspg4 Lyst Samsn1 Ddit3 Trim8 Oxsr1 Itgb2 Bcl2l11 Dlk1 Hdac6 Reg3g Cxcl12 F3 Fus Pgap3 Nek7 Ptprcap Sgms2 Dok3 Ncoa3 Def6
Lgals2 Cmklr1 Selenok St6galnac2 Pmepa1 Ikzf3 Polb Sema4d Cx3cl1 Prkd2 Avpr1a Tbx21 Vav1 Tlr8 Rras Btla Tarm1 Trex1 Copg1 Map4k5 Gba1 Galnt1 Ighg1 Tyk2 Hax1
Tlr12 Tcirg1 Card9 Socs1 Ier3 Gpr55 Pld4 Vsir Rassf5 Sh2d1a Atp6v1h Dock10 Ifnar2 Ly86 Cgas Lcp1 Retnla Arhgdib Hcst Gbp2b Trim40 Lepr Cd180 Chi3l1 Cnr2
Ccr7 Retnlb Ripk2 Csf2ra Riox2 Cd72 Tlr9 Casp2 Ighg2c Nceh1 Hsd17b11 Vps54 Efs S1pr2 Akap13 Dusp4 Sema4a Rif1 Lmbr1l Jchain Ccdc171 Ifit2 Cln3 Blnk Cd79a
Mefv Mcoln1 Idua Rnf168 Diaph1 H2-Oa Syk Fnip1 Terc Myc Gnai2 Arhgef4 Abca1 Fcer1g Usp15 Madcam1 Cxcr4 F2rl1 Coro1a Rc3h2 Lyn Cnn2 Blk Map4k1 Fos
Arhgef5 Cd300c2 Selp Il31ra Slamf1 Orai2 Clta B2m Ptx3 Plekhm1 Hrh1 Trpm2 Asf1b Ctnnb1 Tnfsf13 Flt3l Il10 Cdkn1a Zup1 Mre11a Casp4 Sqstm1 Ciita Mybl1 Ube2n
Abcb1a Lilrb4a H2ax Rora Chuk Icos Npc1 Lama2 Tnfrsf9 Psmb8 Dok1 Ighe Lpxn

Exact source: MP:0002452
